Therapeutic Target Database, literature-reported target

Drugs by highest clinical status
Investigative: ASN04421891 (agonist); ASN04450772 (agonist); ASN06917370 (agonist); ASN02563583 (agonist); ASN04885796 (agonist); LTD4 (agonist); UDP-glucose (agonist); LTC4 (agonist); LTE4 (agonist)

Function: Dual specificity receptor for uracil nucleotides and cysteinyl leukotrienes (CysLTs). Signals through G(i) and inhibition of adenylyl cyclase. May mediate brain damage by nucleotides and CysLTs following ischemia.
Synonyms: UDP/CysLT receptor; R12; G-protein coupled receptor 17
Gene: GPR17
Target: Uracil nucleotide/cysteinyl leukotriene receptor (GPR17)
